organelle
Saccharomyces cerevisiae S288C, Gene Ontology annotations

Organized structure of distinctive morphology and function. Includes the nucleus, mitochondria, plastids, vacuoles, vesicles, ribosomes and the cytoskeleton, and prokaryotic structures such as anammoxosomes and pirellulosomes. Excludes the plasma membrane.

Identifier: GO:0043226
Parent terms: is a cellular anatomical structure
Child terms with annotated genes: organellar ribosome (91); membrane-bounded organelle (4598); membraneless organelle (1590); intracellular organelle (4902); extracellular organelle (2); organelle lumen (1125); organelle membrane contact site (77)
Aspect: cellular component
Further genes annotated only to more specific terms: 4901
Evidence codes: IEA electronic annotation

Genes annotated directly (2):
- MDM1 (Mdm1p): located in, IEA
- ABP1 (Abp1p): located in, IEA
